Organism: Gallus gallus
Source: Gene Ontology annotations (part 1 of 2)
Aspect: cellular component
Further genes annotated only to more specific terms: 3649
Evidence codes: EXP inferred from experiment; IBA biological aspect of ancestor; IDA direct assay; IEA electronic annotation; IMP mutant phenotype; ISA sequence alignment; ISS sequence or structural similarity; TAS traceable author statement

Genes annotated directly (95):
- FN1 (fibronectin 1): located in, IDA (part of neural crest) PMID:6998561
- YARS (tyrosyl-tRNA synthetase): is active in, IEA | located in, IEA; ISS
- GLUL (glutamate-ammonia ligase): is active in, IBA | located in, EXP PMID:12965260; IEA
- KHSRP (KH-type splicing regulatory protein): is active in, IBA | located in, IDA PMID:11781334; IEA
- PROX1 (prospero homeobox 1): located in, IDA PMID:11850194; IEA
- SIK1 (salt inducible kinase 1): is active in, IBA | located in, IDA PMID:11027514; IEA; ISS
- HSF2 (heat shock transcription factor 2): located in, IDA PMID:21813737; IEA
- TXLNB (taxilin beta): located in, IDA (part of myotube; part of muscle spindle; part of muscle cell; part of skeletal muscle tissue; part of cardiac muscle tissue) PMID:12372618; IEA
- DCTN1 (dynactin subunit 1): located in, EXP PMID:1836789; IEA
- HSPA2 (heat shock protein family A (Hsp70) member 2): is active in, IBA | located in, IDA PMID:19494050; IEA
- ESR1 (estrogen receptor 1): located in, IDA PMID:8832390; IEA
- CELF2 (CUGBP Elav-like family member 2): is active in, IBA | located in, IDA PMID:15226369; EXP PMID:15830352; IEA
- PTK2 (protein tyrosine kinase 2): located in, IDA (part of latissimus dorsi muscle; part of muscle cell) PMID:10409118; ISS; IEA
- EGR1 (early growth response 1): located in, ISS; IEA; ISA PMID:9501495
- ZYX (zyxin): is active in, IBA | located in, IDA PMID:8294495; IEA
- LOC423176 (astacin like metalloendopeptidase 1): located in, ISS; IEA; ISS PMID:22206759
- PSMA1 (proteasome subunit alpha 1): is active in, IEA | located in, IEA; ISS
- PSMB5 (proteasome subunit beta 5): is active in, IBA; IEA | located in, IEA; ISS
- HSP90AA1 (heat shock protein 90 alpha family class A member 1): located in, IDA PMID:15135047; IDA (part of hepatocyte; part of vein endothelial cell; part of hepatic sinusoid; part of coronary capillary; part of kidney blood vessel) PMID:19735020; IDA PMID:8832390; IEA; 1 more
- CHRNB2 (cholinergic receptor nicotinic beta 2 subunit): located in, IDA (part of midbrain; part of diencephalic nucleus; part of neuropil) PMID:1578001
- CYCS (cytochrome c, somatic): located in, IDA PMID:12220121
- A0A8V0XZW9: colocalizes with, IBA
- HABP4 (hyaluronan binding protein 4): is active in, IBA | located in, EXP PMID:10887182; IEA; ISS
- BVES (blood vessel epicardial substance): located in, IDA PMID:12815060
- ACTA2 (actin, alpha 2, smooth muscle, aorta): located in, IDA (part of mesenchymal stem cell) PMID:10633868; IEA
- PDLIM4 (PDZ and LIM domain 4): located in, IDA PMID:15302601; IEA
- LGALSL (galectin like): located in, IDA PMID:27283907
- KDR (kinase insert domain receptor): located in, IDA PMID:23510478; IEA
- AK1 (adenylate kinase 1): is active in, IBA | located in, EXP PMID:2229026; IEA
- RNASE6 (ribonuclease A family member k6): is active in, ISS | located in, IDA (part of granulocyte; part of leukocyte; part of bone marrow) PMID:16803891
- KATNA1 (katanin catalytic subunit A1): located in, IEA; ISS | is active in, IBA
- REL (REL proto-oncogene, NF-kB subunit): located in, TAS PMID:9372964; IEA
- MAF1 (MAF1 homolog, negative regulator of RNA polymerase III): located in, IEA | part of, IEA
- HSF1 (heat shock transcription factor 1): located in, IDA (part of eye; part of brain; part of erythrocyte; part of lung; part of heart) PMID:10504401; IEA; ISS
- FEM1B (fem-1 homolog B): located in, IEA; ISS | is active in, ISS
- ARF6 (ADP ribosylation factor 6): is active in, IBA | located in, IDA PMID:10934473; ISS; IEA
- AvBD9 (avian beta-defensin 9): located in, IDA (part of intestinal enteroendocrine cell) PMID:26972737
- ULK3 (unc-51 like kinase 3): located in, IEA; ISS | is active in, IBA
- DVL1 (dishevelled segment polarity protein 1): colocalizes with, IEA | located in, IEA
- TALPID3: located in, IDA PMID:16702409
- PALM (paralemmin): located in, IEA; ISS; ISS PMID:9813098
- GTDC1 (glycosyltransferase like domain containing 1): is active in, IBA; IEA; ISS | located in, ISS; IEA
- CASP7 (caspase 7): is active in, IBA; IEA; ISS
- QKI (QKI, KH domain containing RNA binding): located in, ISS; IEA | part of, IEA
- DNMT3A (DNA methyltransferase 3 alpha): is active in, IBA | located in, IEA; ISS; ISS PMID:12138111
- HSF3 (heat shock factor protein 3): located in, IDA (part of eye; part of brain; part of erythrocyte; part of lung; part of heart) PMID:10504401; IEA
- RSFR (leukocyte ribonuclease A-2): located in, IDA (part of granulocyte; part of leukocyte; part of bone marrow) PMID:16803891
- OPTN (optineurin): is active in, IBA | located in, EXP PMID:11777338; EXP PMID:12169269; IEA
- BZW2 (basic leucine zipper and W2 domains 2): located in, IEA; ISS | is active in, IBA
- CCDC69 (coiled-coil domain containing 69): colocalizes with, IBA
- CRYAA (crystallin alpha A): is active in, IBA | located in, IEA; ISS; ISS PMID:15135047
- CHDSD (chicken D-serine dehydratase): located in, IDA PMID:24529545; IEA
- BASP1 (brain abundant membrane attached signal protein 1): is active in, IBA | located in, IDA PMID:19297618; IDA PMID:2148567; IEA
- MYD88 (MYD88 innate immune signal transduction adaptor): located in, IDA PMID:18582498; IEA
- TBX5 (T-box 5): located in, IDA PMID:15302601; IDA (part of mesenchymal stem cell; part of forelimb mesenchyme; part of epicardium) PMID:16880269; IEA; ISS
- ID2 (inhibitor of DNA binding 2, HLH protein): colocalizes with, IEA | located in, IEA
- MT-CYB: located in, IMP PMID:18796602
- WNT3A (Wnt family member 3A): located in, EXP PMID:17488271; IEA
- ARPP21 (cAMP regulated phosphoprotein 21): is active in, IBA | part of, IEA
- HSPA8 (heat shock protein family A (Hsp70) member 8): is active in, IBA; IEA | located in, IMP PMID:21707973; IEA; ISS
- PDLIM7 (PDZ and LIM domain 7): located in, IDA PMID:15302601
- CA2 (carbonic anhydrase 2): is active in, IBA | located in, IDA (part of duct of epididymis; part of epithelial cell) PMID:16516416; ISS; IEA
- GLI1 (GLI family zinc finger 1): located in, IEA; ISS | is active in, ISS
- GCH1 (GTP cyclohydrolase 1): is active in, IBA | located in, IDA PMID:11799145; IEA; ISS
- GNAT3 (G protein subunit alpha transducin 3): is active in, IBA | located in, IDA (part of taste receptor cell) PMID:24840958; IEA
- CSRP1 (cysteine and glycine rich protein 1): is active in, IBA | located in, IDA PMID:8294495; IEA
- ACVR2A (activin A receptor type 2A): located in, IDA (part of scala media; part of auditory hair cell; part of scala media; part of auditory epithelial supporting cell) PMID:20071511
- NCAPD2 (non-SMC condensin I complex subunit D2): colocalizes with, IEA | located in, IEA
- HDAC3 (histone deacetylase 3): located in, TAS PMID:12711221; IEA; ISS
- RPGRIP1L (RPGRIP1 like): located in, IEA | part of, IEA
- MYO1A (myosin IA): is active in, IBA | located in, IDA PMID:8692943; IEA
- MTUS1 (microtubule associated tumor suppressor 1): colocalizes with, IBA
- HCRT (hypocretin neuropeptide precursor): located in, IDA (part of muscle cell) PMID:25502749
- WDR48 (WD repeat domain 48): is active in, IEA | located in, ISS; IEA
- TESC (tescalcin): is active in, IBA | located in, IDA PMID:19345287; IEA
- NR3C1 (nuclear receptor subfamily 3 group C member 1): located in, IDA (part of pectoralis major) PMID:25239533; IEA
- SMYD5 (SMYD family member 5): is active in, IEA; ISS | located in, IEA; ISS
- HSPB1 (heat shock protein family B (small) member 1): is active in, IBA | located in, IDA PMID:15135047; IDA PMID:2071672; IEA; ISS; 1 more
- SLC7A2 (solute carrier family 7 member 2): located in, IDA PMID:20399881
- OPN5 (opsin 5): located in, IDA (part of chromaffin paraganglion) PMID:22348098; IEA
- TENM1 (teneurin transmembrane protein 1): located in, IDA PMID:15777793; IDA PMID:18366734; IEA
- AQP5 (aquaporin 5): located in, IDA (part of crypt of Lieberkuhn of jejunum) PMID:16418008
- NFIL3 (nuclear factor, interleukin 3 regulated): located in, EXP PMID:15182670; IEA
- HDAC2 (histone deacetylase 2): located in, TAS PMID:12711221; IEA; ISS
- CHRNA7 (cholinergic receptor nicotinic alpha 7 subunit): located in, IDA (part of midbrain; part of diencephalic nucleus; part of neuropil) PMID:1578001
- TRMT11 (tRNA methyltransferase 11 homolog): is active in, IBA; ISS | located in, IEA; ISS
- WDR72 (WD repeat domain 72): is active in, IBA | part of, IEA
- LYZ (lysozyme): located in, IDA PMID:5440837; IEA
- ACTB (actin, beta): is active in, IBA | located in, IDA (part of endothelial cell) PMID:10633868
- ACACA (acetyl-CoA carboxylase alpha): located in, TAS PMID:2893793; IEA
- MYH9 (myosin, heavy chain 9, non-muscle): is active in, IBA | located in, IEA; ISS; ISS PMID:1912569
- PRMT5 (protein arginine methyltransferase 5): located in, IEA | part of, IEA
- ANKRD1 (ankyrin repeat domain 1): located in, IDA (exists during myoblast differentiation; part of skeletal muscle myoblast) PMID:24644428; IEA
- HDAC1 (histone deacetylase 1): located in, TAS PMID:12711221
- P83145: located in, TAS PMID:11163312; IEA

Genes annotated directly: located in, IEA; ISS (140):
ACTN4, ADPRHL2, ANP32E, APOB, ATP6V1A, AXIN1, BID, BRE, BTK, CAV1, CBLL1, CCN3, CCT7, CCT8, CDH5, CDR2, CHMP7, CHP1, CIP2A, CLOCK, COLEC10, CPSF6, CRBN, CSK, CTNNA2,
DBN1, DDB1, DDTL, DDX1, DDX42, DDX6, EEF2, EIF1, EIF2S1, ETS1, EYA3, FAM210A, GLI2, GLI3, HAGH, HIF1A, HMGCS1, HNRNPDL, HSP90AB1, IL18, INTS11, INTS7, INTS9, IRF1, IRF7,
KATNB1, KCNAB1, KHDC4, KHDRBS1, KPNA1, KRT14, LBR, LSG1, LSM12, ME1, METTL16, METTL2B, MIF, NAA35, NCBP3, NFKB1, NFKBIA, NGLY1, NXT2, PCK1, PDCD4, PDZD11, PELO, PHB2, PIK3R5,
PIP4K2A, PITX2, POLD3, POU4F1, PPP2CB, PRDX6, PTGES3, QTRT2, RACK1, RB1, RBM22, RBM24, RBPMS2, RELA, RELN, RGS17, RIC8A, RP2, RPE65, RPL15, RPL22, RPL7, RPLP0, RPS6, SCNN1A,
SCP2, SEC31A, SETD1A, SH3GL1, SH3GL2, SH3GL3, SH3GLB1, SH3GLB2, SLC30A5, SLC46A1, SLC9A3R1, SLU7, SMYD2, SNUPN, SOX10, SPATA18, SPRY2, SRSF1, STRADA, TBCK, TDRD3, TIPIN, TLDC1, TMEM173, TMEM258,
TOP2A, TP53, UBA52, UBAC1, UFL1, UFSP2, USP10, USP7, VDR, VIM, WDR61, YAP1, YBX1, YOD1, ZNF622

Genes annotated directly: located in, IEA (2223):
A0A8V0X0N6, A0A8V0X304, A0A8V0X7S8, A0A8V0X9S6, A0A8V0XAB0, A0A8V0XBB3, A0A8V0XCG4, A0A8V0XG24, A0A8V0XKM4, A0A8V0XQE2, A0A8V0XUV6, A0A8V0XVI6, A0A8V0XZS0, A0A8V0Y090, A0A8V0Y343, A0A8V0Y5H4, A0A8V0Y9A5, A0A8V0Y9D4, A0A8V0YC42, A0A8V0YD92, A0A8V0YDX6, A0A8V0YFA7, A0A8V0YHD2, A0A8V0YNK0, A0A8V0YP46,
A0A8V0YRE5, A0A8V0YYM3, A0A8V0YZ16, A0A8V0YZ36, A0A8V0Z084, A0A8V0Z2K3, A0A8V0Z3T2, A0A8V0Z5U7, A0A8V0Z6Z5, A0A8V0ZAS7, A0A8V0ZBQ3, A0A8V0ZBY8, A0A8V0ZC85, A0A8V0ZHG0, A0A8V0ZPL7, A0A8V0ZRA2, A0A8V0ZS28, A0A8V0ZUG4, A0A8V0ZUU8, A0A8V0ZYL9, A0A8V1A7R6, A0A8V1AA90, A0A8V1AAM1, A0A8V1ABB1, A0A8V1AFM6,
A0A8V1ALD4, A1CF, AAGAB, AAMDC, AAMP, AARS1, AARS2, AARSD1, AATF, AATK, ABCA3, ABCB1, ABCB1LA, ABCE1, ABHD4, ABHD8, ABI3, ABL1, ABL2, ABLIM1, ABLIM2, ABLIM3, ABRAXAS2, ACAP1, ACAP2,
ACAP3, ACAT2, ACBD6, ACO1, ACP1, ACSBG2, ACSF3, ACSL4, ACTC1, ACTN2, ACTR1A, ACY1, ADA, ADAM17, ADAM8, ADCY1, ADCY2, ADCY3, ADD3, ADGRG6, ADH1C, ADI1, ADRA1B, ADRA1D, ADRA2A,
AFAP1L1, AFAP1L2, AFDN, AGAP1, AGGF1, AGL, AHCTF1, AHR1A, AHRR, AIDA, AIMP1, AIPL1, AK6, AKAP13, AKAP7, AKAP8L, AKAP9, AKIRIN2, AKR1B1, AKR1B10, AKR1E2, AKTIP, ALB, ALDH18A1, ALDH1A2,
ALDH1A3, ALDH1L2, ALDH8A1, ALDH9A1, ALKBH3, ALOX15B, AMACR, AMDHD1, AMOTL2, AMPH, ANAPC10, ANAPC16, ANGEL2, ANK1, ANKRD13A, ANKRD13B, ANKRD13D, ANKRD16, ANKRD17, ANKRD54, ANKRD6, ANKS1A, ANKS1B, ANKZF1, AOX1,
AOX2, AP2S1, AP3B1, AP3D1, AP4E1, AP4S1, AP5Z1, APAF1, APC, APC2, APEH, APEHL, API5, APP, APPL1, APPL2, APRTL, AQP1, AQP11, AQP2, AQP3, AQP4, AR, ARC, ARCN1,
ARFGAP1, ARFGAP2, ARFGAP3, ARFIP2, ARHGAP10, ARHGAP17, ARHGAP26, ARHGAP33, ARHGAP42, ARHGAP44, ARHGAP5, ARHGAP6, ARHGDIA, ARHGDIB, ARHGDIG, ARHGEF18, ARHGEF2, ARHGEF28, ARHGEF3, ARHGEF4, ARHGEF45, ARHGEF9, ARID3A, ARID3C, ARL2BP,
ARL2BPL, ARL6IP1, ARMC8, ARNT, ARNT2, ARNTL, ARNTL2, ASAP1, ASAP2, ASAP3, ASB10, ASB8, ASCL2, ASPA, ASPH, ASPM, ASZ1, ATCAY, ATF2, ATF4, ATG10, ATG12, ATG14, ATG5, ATG9A,
ATN1, ATOH8, ATP10A, ATP1B3, ATP2C1, ATP2C2, ATP6AP2, ATP6V0A1, ATP8B2, ATP8B4, ATP9A, ATP9B, ATXN1, ATXN10, ATXN7, AXIN2, AZI2, BARD1, BATF, BBS5, BCAS3, BCAT1, BCL10, BCL2L1, BCL9,
BDH2, BECN1, BFSP2, BGLAP, BHLHA9, BHLHE40, BHLHE41, BICD2, BIN1, BIN2, BIN3, BLOC1S6, BMP10, BMP15, BMX, BNIP1, BRAT1, BRCA1, BRCC3, BRPF1, BTBD1, BTBD3, BTBD6, BUB1B, C10orf88,
C11orf54, C12orf57, C1D, C1HXORF59, C1orf106, C1QBP, C1QL1, C20H20ORF24, C2H6orf52, C6orf89, C9orf72, CA8, CAB39, CACNA1C, CACNA1G, CACNA1S, CACYBP, CALR, CALR3, CAMK1D, CAMKK1, CAMKK2, CAMKMT, CAMTA1, CAND1,
CANX, CAPG, CAPNS2, CAPZA3, CAPZB, CARMIL1, CASC3, CASK, CASKIN1, CASKIN2, CASP10, CASP18, CASP3, CASP8AP2, CASQ2, CATIP, CBL, CBLB, CBR3, CBS, CCDC103, CCDC141, CCDC18, CCDC88B, CCDC89,
CCM2, CCNDBP1, CCNG2, CCS, CCT2, CCT3, CCT4, CD247, CD34, CD81, CDA, CDC2L1, CDC37, CDC37L1, CDC42BPA, CDC6, CDCA7, CDCA7L, CDH11, CDK5RAP2, CDK5RAP3, CDKL1, CDKL2, CDYL, CEBPB,
CELSR2, CEMIP, CENPF, CENPJ, CENPU, CEP290, CEP57, CEPT1, CERT1, CFAP221, CFAP36, CFAP410, CFAP69, CFLAR, CFTR, CHD4, CHERP, CHIA, CHMP2A, CHMP2B, CHPT1, CIAO1, CIAO2B, CIB1, CIB2,
CIBAR1, CIDEA, CISD2, CISD3, CIT, CITED4, CLDN10, CLDN19, CLEC3B, CLGN, CLIC2, CLIC3, CLIC4, CLIC6, CLINT1, CLMN, CLNS1A, CLU, CMIP, CNDP2, CNEP1R1, CNKSR2, CNKSR3, CNOT1, CNOT10,
CNOT11, CNOT4, CNOT6, CNOT6L, CNOT8, CNRIP1, CNTF, CNTLN, COL1A1, COL21A1, COMMD1, COPA, COPB1, COPE, COPG1, COPG2, COPS2, COPS4, COPS7B, COPS8, COPS9, CORO1B, COX17, CPE, CPNE1,
CPNE2, CPNE3, CPNE7, CPPED1, CPQ, CPSF7, CPTP, CRABP1, CRABP2, CRB2, CREBBP, CREG1, CREG2, CRIP1, CRIPT, CRLF3, CRMP1, CRTC1, CRYL1, CSE1L, CST7, CSTA, CSTB, CTGFL, CTHRC1,
CTNNAL1, CTNNBIP1, CTSC, CTSD, CTTN, CTTNBP2NL, CTU2, CUBN, CUEDC2, CUL3, CUL4B, CUL9, CUTC, CXXC5, CYBA, CYFIP1, CYFIP2, CYP26B1, CYTH1, CYTIP, DAB2IP, DACH1, DAG1, DARS, DARS2,
DBNDD1, DBNL, DCAF7, DCAKD, DCDC2, DCP1A, DCP1B, DCPS, DCT, DCX, DCXR, DDEFL1, DDIT4, DDX19, DDX20, DDX25, DDX4, DDX41, DEK, DENND3, DENND6A, DEPDC5, DERA, DEUP1, DFFB,
DFNA5, DFNB59, DGCR8, DGKB, DGKD, DGKE, DGKH, DGKI, DGKK, DGKQ, DGLUCY, DHODH, DHRS7B, DHRS7C, DHX29, DHX33, DHX37, DIAPH2, DIAPH3, DIP2B, DIS3L, DIS3L2, DLC1, DLG1, DLK1,
DLX5, DNAAF4, DNAAF5, DNAH3, DNAH5, DNAI1, DNAJB1, DNAJB13, DNAJB2, DNAJC17, DNAJC5, DNAJC5B, DNAJC5G, DNAJC7, DNALI1, DNASE2B, DOC2B, DOCK1, DOCK8, DOK3, DOT1L, DPF1, DPF2, DPYD, DPYS,
DPYSL2, DPYSL3, DPYSL4, DRAM1, DRC3, DRC7, DROSHA, DSG2, DTNA, DTNBP1, DTX1, DTX2, DTX3L, DTX4, DUS1L, DUSP12, DUSP22, DVL2, DYM, DYNC1H1, DYNC1I1, DYNC1LI1, E2F1, E2F5, E4F1,
ECD, ECH1, ECRG4, ECT2, EDARADD, EEF1A1, EEF1A2, EEF1AKMT1, EEF1B2, EEF1D, EEFSEC, EFCAB4B, EGFR, EIF2B1, EIF2B2, EIF2B3, EIF2B4, EIF2B5, EIF2D, EIF3A, EIF3B, EIF3D, EIF3E, EIF3F, EIF3G,
EIF3H, EIF3I, EIF3J, EIF3K, EIF3L, EIF3M, EIF4E, EIF4E1B, EIF4E2, EIF4EBP3, EIF4G1, EIF4G3, EIF6, ELAVL1, ELAVL4, ELF3, ELF5, ELMO1, ELMO2, ELOB, ELP2, ELP6, EMC2, EMC6, EMC8,
EMILIN3, EML3, ENDOU, ENGASE, ENO1, ENO2, ENO3, ENOPH1, EPAS1, EPB41L4B, EPB41L5, EPB42, EPHB1, EPN2, EPN3, EPS8L2, ERAP1, ERBB2, ERC1, ERGIC2, ERMAP, ERMN, ERN1, ERRFI1, ESD,
ETF1, ETFBKMT, EVL, EXOC1, EXOC4, EXOC5, EXOSC1, EXOSC10, EXOSC2, EXOSC3, EXOSC5, EXOSC6, EXOSC7, EXOSC8, EYA2, EZR, F12, F13A1, FABP1, FABP2, FABP4, FABP6, FABP7, FABP9, FADD,
FAF1, FAF2, FAIM, FAM102A, FAM105A, FAM107A, FAM129A, FAM129B, FAM174C, FAM181A, FAM193A, FAM20B, FAM20C, FAM46B, FAM81A, FAM83A, FAM83D, FAM83G, FAM84B, FANCI, FANCL, FARP2, FARSB, FBLIM1, FBXL21,
FBXL3, FBXO22, FBXO45, FBXO47, FBXO7, FBXO9, FBXW5, FBXW7, FCHSD2, FDPS, FEM1C, FER, FER1L6, FERMT1, FERMT2, FES, FGFR1OP2, FGFR2, FHL1, FHL3, FKBP15, FKBP4, FKBP5, FLAD1, FLT4,
FMN1, FMN2, FMR1, FNBP1L, FNDC3A, FNDC3B, FOXK1, FOXK2, FOXO1, FOXO4, FOXO6, FRMD4A, FRMD4B, FRMD6, FRS2, FSHB, FST, FTO, FYB1, FZD10, FZD2, FZD3, FZD9, G2E3, G3BP1,
GALK1, GALK2, GALM, GAS6, GAS8, GATA2, GBF1, GCC1, GCC2, GCG, GCK, GCN1, GDAP1, GDI1, GDPD5, GEMIN2, GEMIN5, GEMIN8, GET4, GFAP, GGPS1, GHRHR, GHRL, GIGYF2, GINS1,
GIPC1, GJA1, GK2, GLB1, GLIS1, GLIS2, GLIS3, GLRB, GLRX, GLTP, GMEB2, GMNN, GNMT, GNPDA2, GNPNAT1, GOLGA3, GOLGA4, GOLT1A, GOLT1B, GOPC, GORAB, GOSR2, GOT1, GPATCH3, GPD1,
GPD1L, GPD1L2, GPER1, GPI, GPLD1, GPN1, GPN2, GPN3, GPR15, GPR37, GPS1, GPSM1, GPSM2, GPT2, GPX1, GPX4, GRAMD2, GRAMD3, GRASP, GRB10, GRB7, GRHPR, GRIP1, GRIP2, GRK2,
GRSF1, GSDMA, GSK3A, GSL, GSN, GSTA2, GSTK1, GSTM2, GSTT1L, GSTZ1, GTF2A1L, GTPBP1, GUCY1A2, GUCY1A3, GUCY1B3, GUCY1B4, GULP1, GVINP1, GYG1, HADH, HAL, HAND1, HAPSTR1, HARBI1, HARS1,
HARS2, HBS1L, HCFC2, HCLS1, HDAC8, HDAC9, HDGFRP2, HDGFRP3, HDLBP, HEBP1, HECA, HELB, HELZ, HEPACAM, HERC1, HES1, HEXDC, HEYL, HGH1, HGS, HHEX, HID1, HINT3, HIP1, HIPK1,
HK1, HKDC1, HMBOX1, HMCN1, HMGB1, HMMR, HN1, HNF1A, HNF4A, HNRNPAB, HNRNPD, HNRNPR, HOMER3, HOXA10, HPCA, HPD, HPGDS, HPS1, HPS4, HSCB, HSD17B1, HSDL2, HSF4, HSPA12A, HSPA4,
HSPA4L, HSPBAP1, HSPH1, HTR4, HTT, HYAL2, HYDIN, HYPK, IARS, ICA1, ID1, ID3, ID4, IDE, IDH1, IER5, IFI35, IFRD1, IFT27, IFT46, IFT81, IFT88, IKBKAP, IKZF3, IL12A,
IL12B, IL15, IL16, IL1R2, IL1RAPL1, ILKAP, IMPA1, INPP4A, INPP5F, INPP5J, INPP5K, INTS13, INTS4, INTS5, INVS, IPO11, IPO13, IPO7, IPO8, IPO9, IPPK, IQGAP2, IQGAP3, IQSEC1, IQSEC3,
IRAG1, IRAG2, IRAGL, IRAK1BP1, IRAK4, IREB2, IRF4, IRF5, IRF6, ITGB1, ITGB1BP1, ITK, ITPA, ITPR1, ITPR2, ITPR3, JADE1, JAK1, JAK2, JAK3, JMJD8, JOSD1, KAT14, KCNAB2, KCNG3,
KCNIP2, KCNIP4, KCNN3, KCNS1, KCNS2, KCNS3, KCTD20, KCTD7, KDF1, KDM3A, KHK, KIF20B, KIF3B, KIN, KIZ, KLHDC8B, KLHL22, KPNA3, KPNA5, KPNA6, KPNA7, KPNB1, KRIT1, KRT17, KRT18,
KRT40, KRT8, LACC1, LAMB1, LAMP1, LAMP3, LAMTOR2, LAMTOR3, LAMTOR5, LANCL1, LANCL2, LARP1, LARP6, LARS, LBFABP, LBH, LCP1, LCP2, LDHA, LDHB, LDLRAP1, LGI1, LIMD1, LIN7C, LMOD3,
LMTK2, LOC100859314, LOC100859467, LOC101747587, LOC101748153, LOC101748577, LOC101748650, LOC101748756, LOC101749299, LOC101749352, LOC101749377, LOC101751752, LOC101751955, LOC107049459, LOC107049500, LOC107049501, LOC107050029, LOC107050335, LOC107050492, LOC107050760, LOC107050775, LOC107050879, LOC107051134, LOC107051217, LOC107052453,
LOC107053190, LOC107053766, LOC107055991, LOC107056377, LOC112530287, LOC121107542, LOC121107545, LOC121107581, LOC121108244, LOC121108973, LOC121112063, LOC396380, LOC415414, LOC417192, LOC418170, LOC421255, LOC422154, LOC423719, LOC424109, LOC424748, LOC427010, LOC428714, LOC769000, LOC769866, LOC770392,
LONP2, LOXL3, LPGAT1, LPP, LPXN, LRBA, LRP2BP, LRPPRC, LRRC14, LRRC23, LRRC41, LRRC7, LRRK2, LRSAM1, LSM1, LSM14A, LSM4, LSM6, LTA4H, LURAP1, LXN, LYAR, LYN, LYPLA1, LYPLA2,
LZTS1, LZTS2, LZTS3, M1AP, M6PR, MAB21L2, MACIR, MAD1L1, MAD2L1, MAD2L1BP, MADD, MAEL, MAF, MAFIP, MAGI2, MALRD1, MAN2C1, MAP2, MAP3K14, MAP3K4, MAP3K5, MAP3K7, MAPRE2, MARCHF2, MARVELD2,
MAST2, MAST3, MAST4, MATK, MBD3, MCL1, MCM2, MCM3, MCRIP2, MCRS1, MCTP2, MCTS1, MDM2, MDM4, MEA1, MECOM, MEF2C, MEIOB, MELK, MEOX2, MERTK, METAP1, METAP2, METTL13, METTL18,
METTL21A, METTL21C, METTL6, MEX3A, MEX3B, MEX3D, MFAP3L, MFF, MGEA5, MGRN1, MICAL2, MID1IP1, MIER2, MIF4GD, MIOX, MITF, MKL1, MKRN2, MKS1, MLC1, MLF1, MLF2, MLLT11, MLPH, MLST8,
MLXIP, MLXIPL, MLYCD, MMGT1, MMP28, MMS19, MORC1, MOSPD1, MOV10L1, MPHOSPH8, MPLKIP, MPP5, MPPE1, MRE11, MRI1, MRM1, MRM3, MRPL21, MRPS15, MRPS27, MRPS6, MRTO4, MSI2, MTA1, MTA3,
MTAP, MTF2, MTHFD1, MTM1, MTMR7, MTO1, MTR, MTRF1, MTRF1L, MTRR, MTSS1, MTURN, MVB12A, MVB12B, MVK, MYADML2, MYBBP1A, MYCBP, MYCBPAP, MYLIP, MYO10, MYO10L, MYO15L, MYO3A, MYO3B,
MYO7A, MYO7B, MYO9A, MYO9B, MYOD1, MYOM1, MYOM3, MYRF, MYRIP, N6AMT1, NAA10, NAA20, NAA30, NAA40, NAA50, NAAA, NAF1, NAMPTP1, NANOS1, NANOS3, NAP1L1, NAP1L4, NAT8L, NBEA, NCAPG,
NCAPH, NCF2, NCOA2, NCOA3, NCOA7, NDC1, NDC80, NDFIP1, NDFIP2, NDOR1, NDUFAF6, NEB, NEBL, NEFH, NEFL, NEIL1, NEIL2, NEK1, NEK4, NEK6, NEK7, NEK9, NEMF, NET1, NEURL1,
NEURL1B, NEUROD1, NEXN, NF1, NF2, NFAT5, NFATC1, NFATC2, NFATC3, NFE2L2, NFKB2, NGFR, NIFK, NISCH, NKIRAS2, NKX2-5, NLN, NLRC3, NLRC5, NME7, NME8, NMRAL1, NMT1, NMT2, NOCT,
NOD1, NOS1, NOS2, NOS3, NOTCH1, NOTCH2, NOX1, NOX3, NOX4, NOXA1, NPAS2, NPAT, NPEPPS, NPL, NPY, NQO2, NR1D1, NR1D2, NR1H3, NR3C2, NR4A2, NR5A2, NRAP, NRBF2, NSF,
NT5C1A, NT5C1B, NTAN1, NTRK1, NTRK3, NUAK1, NUBP1, NUBP2, NUCB2, NUDCD1, NUDT12, NUDT21, NUDT3, NUDT9, NUF2, NUFIP2, NUMA1, NUP62CL, NUSAP1, NUTF2, NXF1, NXNL1, OASL, OBSCN, OBSL1,
OGT, OLFM2, OLIG2, OSBP, OSBPL1A, OSBPL2, OSTF1, OTUD3, OTUD4, OXSR1, P20137, P2RX6, PA2G4, PABPC1, PABPC1L, PABPC4, PADI1, PADI2, PAIP1, PALMD, PAN2, PAN3, PANK2, PANK3, PANK4,
PANX2, PAPD4, PAPD5, PAPOLB, PARD6A, PARK2, PARN, PARP12, PARPBP, PASD1, PATL1, PATL2, PAX6, PBXIP1, PCASP1, PCID2, PCM1, PCNT, PCSK7, PCSK9, PCTP, PDCD2, PDCD2L, PDCD6, PDCD6IP,
PDGFRB, PDLIM1, PDLIM3, PDLIM5, PDPK1, PDRG1, PDZD2, PEBP1, PECAM1, PECR, PEF1, PERPA, PERPB, PEX1, PEX5L, PEX6, PFKL, PFKM, PFKP, PGK2, PGM1, PGM2, PGPEP1, PGR, PGS1,
PHACTR1, PHACTR4, PHAX, PHF14, PHKA1, PHKA2, PHLDA1, PHLDA2, PHPT1, PHYHIPL, PI4KA, PIAS4, PIBPPDD4L, PICK1, PIERCE1, PIGT, PIK3AP1, PIK3CA, PIK3CG, PIK3R1, PIK3R4, PINK1, PIP4K2B, PIP4K2C, PIP5K1A,
PIP5K1B, PIP5K1C, PITHD1, PKD1, PKHD1, PKN3, PKNOX1, PKNOX2, PLA2G12A, PLA2G4A, PLA2G4F, PLAA, PLAT, PLCD3, PLCD4, PLCG1, PLCG1L, PLCG2, PLCH2, PLCL1, PLCL2, PLD1, PLD4, PLEKHA8, PLEKHG5,
PLEKHM2, PLEKHO1, PLIN2, PLK4, PLOD2, PLSCR1, PLXDC1, PMM1, PMM2, PMVK, PNPT1, PODN, POGZ, POLB, POLR1C, POLR3A, POLR3B, POLR3F, POMC, POR, POU4F2, POU4F3, PPA1, PPA2, PPARG,
PPFIA1, PPFIA2, PPFIA4, PPIA, PPID, PPIH, PPIL2, PPM1E, PPM1H, PPP1R14C, PPP1R14D, PPP1R19B, PPP2R3C, PPP2R5A, PPP4R3A, PPP4R4, PRAG1, PRDM11, PRDX3, PREP, PRKAA1, PRKAB2, PRKAR1A, PRKAR2A, PRKAR2B,
PRKCB, PRKCD, PRKCE, PRKCH, PRKCI, PRKCQ, PRKCZ, PRKD1, PRKD3, PRKG1, PRKX, PRMT3, PRMT9, PRPH, PRTFDC1, PSAP, PSEN1, PSMA4, PSMA6, PSMB1, PSMC1, PSMC2, PSMC3, PSMC5, PSMC6,
PSMD10, PSMG1, PSTPIP2, PTBP1, PTEN, PTGES3L, PTGR1, PTGR2, PTK6, PTP4A2, PTPN14, PTPN23, PTPN7, PTPN9, PTPRE, PTTG2, PURA, PUS1, PYGB, PYROXD1, QARS, RAB10, RAB11A, RAB12, RAB23,
RAB24, RAB27A, RAB2A, RAB31, RAB32, RAB38, RAB3GAP1, RAB3GAP2, RAB7A, RAB7L1, RAB8B, RABEP1, RABGAP1, RABGAP1L, RABGEF1, RABGGTB, RABL6, RAC1, RAD23A, RAD23B, RALGAPA2, RALGPS1, RALGPS2, RANBP1, RANBP3,
RANBP3L, RANGAP1, RAP1GAP2, RAPGEF1, RAPGEF2, RAPGEF4, RAPGEF6, RARA, RASA1, RASAL3, RASEF, RASGRP3, RAVER2, RBKS, RBM14, RBM19, RBM25, RBM3, RBM33, RBM45, RBM46, RBM47, RBM8A, RBMS3, RBPJ,
RC3H1, RCHY1, RDH10, RDH8L2, RDM1, REG4A, RER1, REST, REXO2, RFTN1, RFWD2, RFWD3, RFX2, RFXANK, RGS12, RGS18, RGS19, RGS20, RGS5, RGS7BP, RHBDF1, RHBDF2, RHOH, RHPN2, RIC8B,
RIDA, RIN2, RIN3, RIOK1, RIOK2, RIPK2, RLTPR, RNASEH1, RNF10, RNF11, RNF122, RNF144B, RNF157, RNF2, RNF220, RNF25, RNF4, RNF5, RNF6, RNF8, ROBO1, RPAP2, RPL14, RPL19, RPL21,
RPL22L1, RPL23, RPL23A, RPL24, RPL3, RPL35A, RPL37, RPL4, RPL6, RPL8, RPRM, RPS10, RPS15A, RPS20, RPS27A, RPS3A, RPS6KC1, RPS8, RPSA2, RRAGA, RRAGD, RRM2, RRP7A, RSPH1, RTCB,
RTKN2, RTRAF, RUNX3, RUSC1, RUSC2, RWDD3, RYK, S100A4, S100A6, SACK1H, SACS, SALL1, SAMD4A, SAMD7, SARM1, SARS1, SASH1, SASS6, SAV1, SBDS, SBK1, SCAI, SCARB1, SCEL, SCFD1,
SCGN, SCRG1, SCRIB, SCYL3, SDE2, SEC14L1, SEC22A, SEC22B, SELENOS, SELENOW, SEPSECS, SEPTIN2, SEPTIN3, SEPTIN4, SEPTIN5, SERPINB1, SERPINB10A, SERPINB5, SESN1, SESN2, SESN3, SESN4, SET, SETDB1, SETX

GO term: cytoplasm
The contents of a cell excluding the plasma membrane and nucleus, but including other subcellular structures.
Identifier: GO:0005737
Parent terms: is a cellular anatomical structure; part of intracellular anatomical structure
Child terms with annotated genes: cytoplasmic ubiquitin ligase complex (7); protein phosphatase type 1 complex (12); cytoplasmic exosome (RNase complex) (8); cytoplasmic cyclin-dependent protein kinase holoenzyme complex (1); phagophore assembly site (27); polkadots (1); mitochondrion (1187); vacuole (462); endoplasmic reticulum (1183); endoplasmic reticulum-Golgi intermediate compartment (56); Golgi apparatus (958); cytosol (2255); eukaryotic translation initiation factor 2 complex (3); eukaryotic translation initiation factor 2B complex (5); eukaryotic translation initiation factor 3 complex (14); eukaryotic translation elongation factor 1 complex (3); nascent polypeptide-associated complex (3); cytoplasmic microtubule (65); neurofilament (5); cell cortex (217); acetolactate synthase complex (1); phosphorylase kinase complex (4); protein farnesyltransferase complex (2); Rab-protein geranylgeranyltransferase complex (2); phenylalanine-tRNA ligase complex (2); eukaryotic translation initiation factor 4F complex (8); sarcoplasm (51); glutamate-cysteine ligase complex (2); translation release factor complex (1); membrane coat (70); SNARE complex (32); SCAR complex (8); PAN complex (2); cytoplasmic vesicle (1258); N-terminal protein acetyltransferase complex (9); Atg12-Atg5-Atg16 complex (2); proteasome storage granule (1); methylosome (9); pICln-Sm protein complex (4); SMN-Sm protein complex (14); Scrib-APC-beta-catenin complex (2); cytoplasmic ribonucleoprotein granule (147); UFD1-NPL4 complex (1); microbody (99); RAVE complex (3); contractile muscle fiber (161); multi-eIF complex (2); tricarboxylic acid cycle heteromeric enzyme complex (10); perinuclear region of cytoplasm (389); signal recognition particle (8); Ski complex (3); germ plasm (15); yolk (3); phagophore (1); histone mRNA stem-loop binding complex (1); FHF complex (4); paraferritin complex (1); cytosolic translation preinitiation complex (17); WASH complex (10); phosphopantothenoylcysteine decarboxylase complex (1)
